# mmu-miR-135b-5p

Organism: Mus musculus
Source: DIANA-TarBase v9

Targets supported by HITS-CLIP (6):
- Tmem245 (transmembrane protein 245)
- Per2 (period circadian clock 2)
- Rpl37 (ribosomal protein L37)
- Egfr (epidermal growth factor receptor)
- Capza2 (capping actin protein of muscle Z-line subunit alpha 2)
- Pigm (phosphatidylinositol glycan anchor biosynthesis, class M)
